SEGLITIDE
Homo sapiens, Probes & Drugs

Targets (5):
- SSTR1 (somatostatin receptor 1): biochemical pActivity 6.0
- SSTR2 (somatostatin receptor 2): biochemical pActivity 10.0
- SSTR3 (somatostatin receptor 3): biochemical pActivity 7.57
- SSTR4 (somatostatin receptor 4): biochemical pActivity 5.68
- SSTR5 (somatostatin receptor 5): biochemical pActivity 8.7
